# negative regulation of T-helper 2 cell cytokine production (GO:2000552)

Organism: Mus musculus
Source: miEAA, GO Annotations indirect mature

microRNAs (8):
mmu-miR-210-3p mmu-miR-29a-3p mmu-miR-29b-1-5p mmu-miR-29b-3p mmu-miR-33-3p mmu-miR-382-3p mmu-miR-669b-5p mmu-miR-676-3p
